Ibf1 (Insulator binding factor 1)
Drosophila melanogaster, TransmiR v3, ChIP-seq

Level 1: binding at a predicted promoter (135):
dme-bantam dme-let-7 dme-mir-1 dme-mir-10 dme-mir-100 dme-mir-1000 dme-mir-1001 dme-mir-1004 dme-mir-1005 dme-mir-1007 dme-mir-1010 dme-mir-1012 dme-mir-1013 dme-mir-1015 dme-mir-1016 dme-mir-10404 dme-mir-11 dme-mir-11182 dme-mir-12 dme-mir-125 dme-mir-13a dme-mir-13b-1 dme-mir-14 dme-mir-184 dme-mir-190
dme-mir-210 dme-mir-2282 dme-mir-2283 dme-mir-2489 dme-mir-2492 dme-mir-2493 dme-mir-2494 dme-mir-2495 dme-mir-2496 dme-mir-2500 dme-mir-2501 dme-mir-2535b dme-mir-275 dme-mir-276a dme-mir-277 dme-mir-278 dme-mir-281-1 dme-mir-281-2 dme-mir-282 dme-mir-283 dme-mir-284 dme-mir-2a-1 dme-mir-2a-2 dme-mir-2b-1 dme-mir-2b-2
dme-mir-2c dme-mir-303 dme-mir-304 dme-mir-305 dme-mir-306 dme-mir-307a dme-mir-308 dme-mir-315 dme-mir-317 dme-mir-33 dme-mir-34 dme-mir-3642 dme-mir-3645 dme-mir-375 dme-mir-4913 dme-mir-4914 dme-mir-4915 dme-mir-4940 dme-mir-4943 dme-mir-4944 dme-mir-4945 dme-mir-4946 dme-mir-4947 dme-mir-4948 dme-mir-4949
dme-mir-4951 dme-mir-4953 dme-mir-4955 dme-mir-4956 dme-mir-4957 dme-mir-4958 dme-mir-4959 dme-mir-4960 dme-mir-4962 dme-mir-4964 dme-mir-4967 dme-mir-4968 dme-mir-4969 dme-mir-4972 dme-mir-4973 dme-mir-4974 dme-mir-4975 dme-mir-4977 dme-mir-4978 dme-mir-4981 dme-mir-4982 dme-mir-4983 dme-mir-4984 dme-mir-4985 dme-mir-7
dme-mir-79 dme-mir-8 dme-mir-929 dme-mir-92a dme-mir-92b dme-mir-9371 dme-mir-9373 dme-mir-9374 dme-mir-9375 dme-mir-9376 dme-mir-9377 dme-mir-9378 dme-mir-9379 dme-mir-9382 dme-mir-9384 dme-mir-9385 dme-mir-9388 dme-mir-954 dme-mir-965 dme-mir-966 dme-mir-967 dme-mir-969 dme-mir-970 dme-mir-980 dme-mir-982
dme-mir-986 dme-mir-988 dme-mir-989 dme-mir-997 dme-mir-998 dme-mir-999 dme-mir-9b dme-mir-9c dme-mir-iab-4 dme-mir-iab-8
